Phenotype: Knee clonus
Species: Homo sapiens
Database: Human Phenotype Ontology gene annotations
Description: Clonus is an involuntary tendon reflex that causes repeated flexion and extension of the foot. Knee clonus can be tested by rapidly pushing the patella towards the toes.
Identifier: HP:0011449
Synonyms: Patellar clonus
Parent terms: is a Clonus

Genes with this phenotype in their diseases (9):
- KIF5A (kinesin family member 5A): hereditary spastic paraplegia 10 (OMIM:604187)
- NFU1 (NFU1 iron-sulfur cluster scaffold): hereditary spastic paraplegia 93 (OMIM:620938, 7/17)
- SPG11 (SPG11 vesicle trafficking associated, spatacsin): hereditary spastic paraplegia 11 (OMIM:604360)
- GBA2 (glucosylceramidase beta 2): hereditary spastic paraplegia 46 (OMIM:614409)
- COQ4 (coenzyme Q4): Spastic Ataxia 10, Autosomal Recessive (OMIM:620666, 1/1)
- MTRFR (mitochondrial translation release factor in rescue): hereditary spastic paraplegia 55 (OMIM:615035, 1/2)
- SPART (spartin): Troyer syndrome (OMIM:275900)
- SLC52A3 (solute carrier family 52 member 3): Brown-Vialetto-van Laere syndrome 1 (OMIM:211530)
- RTN2 (reticulon 2): hereditary spastic paraplegia 12 (OMIM:604805)
